Gene list: TSSK6
Species: Homo sapiens
Database: Harmonizome dataset Pathway Commons Protein-Protein Interactions
Description: testis-specific serine kinase 6. This intronless gene encodes a member of the CAMK (calcium/calmodulin-dependent) serine/threonine protein kinase family. The encoded kinase has a broad expression pattern but is described as testis-specific due to effects on fertility. Male mice which lack the gene encoding a highly similar protein are sterile and have morphologically abnormal sperm. [provided by RefSeq, Jan 2012] (NCBI Entrez Gene Database, 83983)
Link: http://www.ncbi.nlm.nih.gov/gene/83983
Set type: interacting protein
Association: protein-protein associations from low-throughput or high-throughput protein-protein interaction data
Measurement: association by data aggregation

Genes (15):
- AARSD1 (alanyl-tRNA synthetase domain containing 1)
- APP (amyloid beta precursor protein)
- CDC37 (cell division cycle 37, HSP90 cochaperone)
- H2AC20 (H2A clustered histone 20)
- H2AX (H2A.X variant histone)
- H3C2 (H3 clustered histone 2)
- HNF4A (hepatocyte nuclear factor 4 alpha)
- HSP90AA1 (heat shock protein 90 alpha family class A member 1)
- HSP90AB1 (heat shock protein 90 alpha family class B member 1)
- HSPA1B (heat shock protein family A (Hsp70) member 1B)
- HSPA4 (heat shock protein family A (Hsp70) member 4)
- HSPA8 (heat shock protein family A (Hsp70) member 8)
- MBP (myelin basic protein)
- MLF2 (myeloid leukemia factor 2)
- PSMD2 (proteasome 26S subunit ubiquitin receptor, non-ATPase 2)
